# ZBTB44 (zinc finger and BTB domain containing 44)

Organism: Homo sapiens
Source: ChEA3 tissue library, prostate
Content: genes co-expressed with the factor in samples of this tissue

Co-expressed genes (300):
VPS13C, BRWD1, USF3, TXNDC16, PIAS2, PCMTD1, NHLRC2, PPM1A, PHC3, ZNF708, ZDHHC21, SMAD4, ATG2B, PUS7L, EFCAB13, ZNF652, GCC2, HELZ, FBXL4, BIRC6, TTC3, ACVR2B, MBTD1, TRIM13, MINDY2,
ATP8A1, ZDHHC17, AKAP11, TAB3, SNX13, ATP11B, ATM, ZBTB37, MPV17L, MON2, SLC35A3, USP34, THUMPD1, GOLGB1, MAP3K2, SYNJ2BP, RFX3, CCDC186, MYO9A, SMG1, ZNF493, AC092881.1, PCNX4, DPY19L3, ZNF704,
UBN2, FBXO25, LNPEP, SECISBP2L, ZNF780B, SCAF11, DENND4C, ATF7IP, RALGAPA1, FBXL20, KRABD5, KANSL1L, LRP6, ZNF91, ZNF559-ZNF177, N4BP2L2, ZNF264, INTS6, PDLIM5, ZNF33B, RC3H1, PSMD10P1, INO80D, MKLN1, FARP1,
RAB3IP, OMG, PCCA, ZNF280D, ABCA5, MRTFB, BLTP1, SLX4IP, NOTCH2NLA, COBLL1, EIF2AK2, N4BP2, LPP, TAS2R30, ZNF254, POLI, MTND4P32, GK5, WDFY3, BRAF, ZNF808, ERCC6L2, ZNF528, LCOR, GPR18,
GRK3, TXLNGY, LATS1, LONRF2, ARHGAP12, FGD4, SENP6, PYGO1, MLH3, PTAR1, CEP290, AP000769.1, ZNF233, ARL5A, BBIP1, ZKSCAN1, MGA, DMXL1, SLC35F5, ZNF529, RASGRP1, TIGD1, MSI2, DNAL1, TNRC6B,
POU5F2, MED28, GOLM2, ZNF587, RABEP1, ZNF207, DDHD1, TAS2R64P, NF1, ARIH1, RAB27B, PDE3B, CD302, ZNF235, RP11-226E21.4, ZNF43, GOLGA4, HERC1, ZNF37A, PPP1R9A, PTPN4, TET2, ZNF106, TAOK1, TRIP11,
PARP11, ZNF507, GPATCH2L, ZNF891, PIKFYVE, TRPM7, LIFR, AGO3, PLCB1, RORA, RP11-393I2.2, LRP2BP, HYCC2, DDX17, MDM4, ZNF33A, ZFP14, CRYBG3, RLIM, DENND4A, TMEM106B, SMAD2, MTND2P2, DYNAP, TBCEL,
ZNF621, ZNF431, ZBTB20, TMEM170B, RBM12B, HOOK3, ZNF141, ZNF782, AAK1, FAM9C, EXOSC6, NR2C2, TC2N, MTMR10, MPDZ, ZNF268, UBXN7, DNAJB14, ZNF638, ZMYM2, ELK4, ATRX, DMAC2L, MED13L, NUFIP2,
ARHGEF12, DNAH14, HLA-DQA1, ZNF813, TLK1, ZNF37BP, RAB8B, ZFYVE16, ZNF181, SHPRH, ALG13, DDX18P5, ZNF790, ZNF577, ZNF587B, SERPINA10, MGAT4A, PLEKHA5, GPR22, SEL1L, RANBP2, OGT, MTCYBP32, CENPC, RP11-474L11.5,
RALGAPB, DTWD1, NFIB, SNRPGP4, CEP85L, CPSF6, LHFPL5, RP11-1023L17.1, ZNF776, ZNF417, KB-1562D12.3, MEGF11, ZFX, BICD1, KLHL24, ZNF283, NEDD4, NKTR, SFT2D2, CLASP2, ZNF320, ZNF451, NOPCHAP1, ZNF585A, ABCC4,
RANBP17, RP11-504P24.3, TRDMT1, TAS2R18P, RAB21, NFAT5, CPLANE1, CNOT6L, CAPN7, NHLRC3, LRRN3, KMT2C, PM20D2, MARCHF6, GPR183, MBD5, RO60, ZNF559, AFF1, ZNF721, KIAA0825, CHD6, SMG1P1, COG3, BIVM,
MOB1B, GDAP2, ARL17B, BMS1P1, CASD1, ALG10B, WDR7, ZNF124, XRN1, TVP23C, PFN1P2, DNAJC10, POU2F1, ABI2, SBF2, ZNF562, DDX3P1, ZNF626, ZNF606, PARP8, MFSD1P1, PPM1K, B4GALNT2, AC074141.3, TM9SF3
